Organism: Homo sapiens
Source: miEAA, NPInter mature

microRNAs (1):
- hsa-miR-31-5p

microRNA set: E-selectin
